developmental and epileptic encephalopathy 18
Caenorhabditis elegans, Alliance of Genome Resources disease annotations

A developmental and epileptic encephalopathy characterized by absence of developmental milestones, dysmorphic facial features, refractory seizures, and thick corpus callosum and persistent cavum septum pellucidum on brain imaging and that has material basis in homozygous or compound heterozygous mutation in the SZT2 gene on chromosome 1p34.

Identifier: DOID:0080413
Synonyms: DEE18; early infantile epileptic encephalopathy 18; EIEE18; SZT2-RELATED CONDITION; SZT2-RELATED DISORDERS
Parent terms: is a early infantile epileptic encephalopathy; is a autosomal recessive disease; is a developmental and epileptic encephalopathy
Evidence codes: IEA electronic annotation

Associated genes (1):
- F54B3.1 (Protein SZT2): implicated via orthology, IEA based on SZT2 (Hsa)
